# Cell cycling cells, Brain

Organism: Mus musculus
Source: singleCellBase
Tissue: Brain

Markers, PMID 31539496 (3):
Mki67 Hmgb2 Top2a

Papers: Rapid Generation of Somatic Mouse Mosaics with Locus-Specific, Stably Integrated Transgenic Elements
